# acetyl-CoA biosynthetic process

Organism: Macaca mulatta
Source: Gene Ontology annotations
Aspect: biological process
Evidence codes: IBA biological aspect of ancestor; IEA electronic annotation

The chemical reactions and pathways resulting in the formation of acetyl-CoA, a derivative of coenzyme A in which the sulfhydryl group is acetylated.

Genes annotated directly (5):
- ACLY (ATP citrate lyase): involved in, IEA; IBA
- ACSS1 (acyl-CoA synthetase short chain family member 1): involved in, IBA; IEA
- ACSS2 (acyl-CoA synthetase short chain family member 2): involved in, IBA
- DIP2A (disco interacting protein 2 homolog A): involved in, IBA
- PPCS (phosphopantothenoylcysteine synthetase): involved in, IEA

Further genes annotated to more specific terms (7):
- PDHX (pyruvate dehydrogenase complex component X)
- DLD (dihydrolipoamide dehydrogenase)
- F7CRT4
- PDHB (pyruvate dehydrogenase E1 subunit beta)
- PDHA2 (pyruvate dehydrogenase E1 subunit alpha 2)
- PDHA1 (pyruvate dehydrogenase E1 subunit alpha 1)
- DLAT (dihydrolipoamide S-acetyltransferase)

Identifier: GO:0006085
Synonyms: acetyl-CoA anabolism; acetyl-CoA biosynthesis; acetyl-CoA formation; acetyl-CoA synthesis
Parent terms: is a acetyl-CoA metabolic process; is a acyl-CoA biosynthetic process
Child terms with annotated genes: pyruvate decarboxylation to acetyl-CoA (7)
